Disease: Autophagic vaculoes (finding)
Species: Homo sapiens
Database: DisGeNET, all sources
UMLS: C0544966
Class: Finding

Score 0.1 to 0.3 (6):
- ACTA1 (actin alpha 1, skeletal muscle)
- CRYAB (crystallin alpha B)
- MYOT (myotilin)
- LDB3 (LIM domain binding 3)
- TNPO3 (transportin 3)
- LRP12 (LDL receptor related protein 12)
